Relations of Homo sapiens SLC16A13 in curated interaction databases, through Pathway Commons

SLC16A13 interacts with AQP6 (IntAct/BioGRID) [PMID 32296183]; ATP13A1 (IntAct/BioGRID) [PMID 32296183]; BSG (IntAct/BioGRID) [PMID 32296183]; CCNDBP1 (IntAct/BioGRID) [PMID 32296183]; CD79A (IntAct/BioGRID) [PMID 32296183]; CLEC2D (BioGRID) [PMID 33961781]; CMTM8 (BioGRID) [PMID 33961781]; CREB3L1 (IntAct/BioGRID) [PMID 32296183]; CRELD1 (BioGRID) [PMID 33961781]; ERGIC3 (IntAct/BioGRID) [PMID 26186194, 28514442, 33961781]; FAM210B (IntAct/BioGRID) [PMID 32296183]; FXYD6 (BioGRID) [PMID 32296183]; GJA8 (IntAct/BioGRID) [PMID 32296183]; GPR12 (BioGRID) [PMID 33961781]; HSD3B1 (IntAct/BioGRID) [PMID 32296183]; JPH1 (IntAct/BioGRID) [PMID 32296183]; PGRMC2 (IntAct/BioGRID) [PMID 32296183]; PTPN9 (IntAct/BioGRID) [PMID 32296183]; SHISAL1 (IntAct/BioGRID) [PMID 32296183]; SLC10A1 (IntAct/BioGRID) [PMID 32296183]; SLC17A2 (IntAct/BioGRID) [PMID 28514442, 33961781]; SLC5A4 (BioGRID) [PMID 33961781]; SYNDIG1 (IntAct/BioGRID) [PMID 32296183]; TMEM14B (IntAct/BioGRID) [PMID 32296183]; TMEM160 (IntAct/BioGRID) [PMID 32296183].
SLC16A13 interacts with TMEM50B (IntAct/BioGRID) [PMID 32296183]; TTYH1 (BioGRID) [PMID 33961781]; VIRMA (BioGRID) [PMID 29507755].